# nuclear DNA-directed RNA polymerase complex

Organism: Xenopus tropicalis
Source: Gene Ontology annotations
Aspect: cellular component
Evidence codes: IEA electronic annotation

A protein complex, located in the nucleus, that possesses DNA-directed RNA polymerase activity.

Genes annotated directly (1):
- polr2g (polymerase (RNA) II (DNA directed) polypeptide G): part of, IEA

Further genes annotated to more specific terms (58):
- taf9b (TATA-box binding protein associated factor 9b)
- pola1 (polymerase (DNA directed), alpha 1, catalytic subunit)
- cdk7 (cyclin-dependent kinase 7)
- ccnh (cyclin H)
- gtf2f1 (general transcription factor IIF subunit 1)
- polr2j (polymerase (RNA) II (DNA directed) polypeptide J, 13.3kDa)
- gtf2h5 (general transcription factor IIH subunit 5)
- gtf2e1 (general transcription factor IIE subunit 1)
- polr2m (RNA polymerase II subunit M)
- polr2c (polymerase (RNA) II (DNA directed) polypeptide C, 33kDa)
- taf8 (TATA-box binding protein associated factor 8)
- taf4b (TATA-box binding protein associated factor 4b)
- polr2i (polymerase (RNA) II subunit I)
- leo1 (LEO1 homolog, Paf1/RNA polymerase II complex component)
- polr2f (polymerase (RNA) II subunit F)
- taf10 (TATA-box binding protein associated factor 10)
- polr2l.2 (polymerase (RNA) II (DNA directed) polypeptide L, 7.6kDa, gene 2)
- taf6l (TATA-box binding protein associated factor 6 like)
- taf4 (TATA-box binding protein associated factor 4)
- gtf2e2 (general transcription factor IIE subunit 2)
- gtf2h2 (general transcription factor IIH subunit 2)
- polr2a (RNA polymerase II subunit A)
- skic8 (SKI8 subunit of superkiller complex)
- taf5 (TATA-box binding protein associated factor 5)
- taf2 (TATA-box binding protein associated factor 2)
- taf7L (TATA-box binding protein associated factor 7 like)
- polr2d (polymerase (RNA) II (DNA directed) polypeptide D)
- taf13 (TATA-box binding protein associated factor 13)
- tbp (TATA-box binding protein)
- gtf2h1 (general transcription factor IIH subunit 1)
- polr2h (polymerase (RNA) II subunit H)
- taf6 (TATA-box binding protein associated factor 6)
- polr2b (polymerase (RNA) II (DNA directed) polypeptide B, 140kDa)
- gtf2h4 (general transcription factor IIH subunit 4)
- taf3 (TATA-box binding protein associated factor 3)
- ctr9 (CTR9 homolog, Paf1/RNA polymerase II complex component)
- prim2 (DNA primase subunit 2)
- taf11 (TATA-box binding protein associated factor 11)
- gtf2e1.2 (general transcription factor IIE, polypeptide 1, alpha 56kDa, gene 2)
- gtf2f2 (general transcription factor IIF subunit 2)
- pola2 (polymerase (DNA directed), alpha 2, accessory subunit)
- taf1 (TATA-box binding protein associated factor 1)
- rtf1 (RTF1 homolog, Paf1/RNA polymerase II complex component)
- ercc3 (excision repair cross-complementation group 3)
- sirt5 (sirtuin 5)
- taf12 (TATA-box binding protein associated factor 12)
- polr2e (polymerase (RNA) II (DNA directed) polypeptide E, 25kDa)
- mnat1 (MNAT1, CDK activating kinase assembly factor)
- cdc73 (cell division cycle 73)
- polr2k (polymerase (RNA) II subunit K)
- gtf2a1l (general transcription factor IIA 1-like)
- taf5l (TATA-box binding protein associated factor 5 like)
- gtf2h3 (general transcription factor IIH subunit 3)
- polr2l (RNA polymerase II, I and III subunit L gene 1)
- gtf2a1 (general transcription factor IIA 1)
- paf1 (PAF1 homolog, Paf1/RNA polymerase II complex component)
- prim1 (DNA primase subunit 1)
- gtf2a2 (general transcription factor IIA 2)

Identifier: GO:0055029
Parent terms: is a DNA-directed RNA polymerase complex; is a nuclear protein-containing complex; part of nucleoplasm
Child terms with annotated genes: alpha DNA polymerase:primase complex (4); RNA polymerase II, core complex (14); RNA polymerase II, holoenzyme (54)
